Organism: Caenorhabditis elegans
Source: Alliance of Genome Resources disease annotations
Evidence codes: IEA electronic annotation

Associated genes (1):
- nhr-25 (Nuclear hormone receptor family member nhr-25): implicated via orthology, IEA based on NR5A1 (Hsa)

Disease: 46,XX sex reversal 4
A 46,XX sex reversal that has material basis in heterozygous mutation in the NR5A1 gene on chromosome 9q33.3.
Identifier: DOID:0111764
Synonyms: SRXX4
Parent terms: is a autosomal dominant disease; is a 46,XX sex reversal
